InterPro Domains 2019
Organism: Homo sapiens
Source: Enrichr
Each entry lists genes whose proteins contain a domain or belong to a family.

Cobalamin (vitamin B12) biosynthesis CobW-like, C-terminal: ZNG1F, ZNG1E, ZNG1C, ZNG1B, ZNG1A
Cold shock domain: LIN28A, LIN28B, CSDC2, YBX1, CSDE1, YBX3, YBX2, CARHSP1
Cold-shock (CSD) domain: CSDC2, YBX1, CSDE1, YBX3, YBX2, CARHSP1
Cold-shock protein, DNA-binding: LIN28A, LIN28B, CSDC2, YBX1, CSDE1, YBX3, YBX2, CARHSP1
Collagen IV, non-collagenous: COL4A1, COL4A3, COL4A2, COL4A5, COL4A4, COL4A6
Collectin, C-type lectin-like domain: COLEC11, COLEC10, SFTPD, SFTPA1, SFTPA2, MBL2
Cro/C1-type helix-turn-helix domain: HMBOX1, EDF1, POU2F3, POU4F1, POU4F2, POU4F3
Cullin protein, neddylation domain: CUL4B, CUL4A, CUL9, CUL7, CUL5, CUL3, CUL2, CUL1
Cytidyltransferase-like domain: PCYT1A, PCYT1B, NMNAT2, PCYT2, NMNAT1, NMNAT3, COASY
Cytochrome b561/ferric reductase transmembrane: FRRS1, CYBRD1, CYB561A3, CYB561, CYB561D2, CYB561D1
Cytosolic carboxypeptidase, N-terminal: AGBL5, AGTPBP1, AGBL2, AGBL1, AGBL4, AGBL3
D-galactoside/L-rhamnose binding SUEL lectin domain: EVA1C, ADGRL1, PKD1L2, ADGRL2, ADGRL3
DAN: GREM2, GREM1, NBL1, DAND5, CER1
DAZ, RNA recognition motif, vertebrates: DAZL, DAZ4, DAZ3, DAZ2, DAZ1
DDHD domain: SEC23IP, PITPNM2, PITPNM1, PITPNM3, DDHD1, DDHD2
DDT domain: BPTF, BAZ2A, BAZ2B, BAZ1A, BAZ1B
DEAD2: BRIP1, DDX11L8, ERCC2, DDX12P, DDX11, RTEL1
DIX domain: DVL1, DVL2, AXIN2, DVL3, DIXDC1, AXIN1, DVL1P1
DM DNA-binding domain: DMRTB1, DMRTC2, DMRT2, DMRT3, DMRTA2, DMRTA1, DMRT1
DMAP1-binding domain: GNPTAB, GNPTG, DIP2A, DIP2B, DIP2C, DNMT1
DNA mismatch repair protein MutS, C-terminal: MSH3, MSH4, MSH5, MSH6, MSH2
DNA mismatch repair protein MutS, core: MSH3, MSH4, MSH5, MSH6, MSH2
DNA recombination and repair protein Rad51-like, C-terminal: RAD51C, RAD51B, RAD51, RAD51D, XRCC3, DMC1, XRCC2
DNA recombination and repair protein RecA-like, ATP-binding domain: RAD51C, RAD51B, RAD51, RAD51D, XRCC3, DMC1, XRCC2
DNA/RNA non-specific endonuclease: ENDOG, ENPP1, ENPP3, ENDOD1, ENPP2, EXOG
DOMON domain: MOXD1, FRRS1, DBH, FRRS1L, MOXD2P
DZF domain: ZFR2, ZFR, STRBP, ILF2, ILF3
Death effector domain: CASP8, CASP10, CFLAR, PEA15, FADD, DEDD2, DEDD
Dedicator of cytokinesis C/D, N-terminal: DOCK7, DOCK11, DOCK6, DOCK10, DOCK9, DOCK8
Dedicator of cytokinesis, N-terminal domain: DOCK5, DOCK4, DOCK3, DOCK2, DOCK1
Defensin propeptide: DEFA5, DEFA6, DEFA3, DEFA4, DEFA1, DEFA1B
Dehydrogenase, E1 component: DHTKD1, BCKDHA, PDHA2, PDHA1, OGDHL, OGDH
Deltex, C-terminal: DTX3L, DTX1, DTX2, DTX3, DTX4
Diaphanous autoregulatory (DAD) domain: DIAPH1, DIAPH2, FMNL2, DIAPH3, DAAM2, FMNL1, FHOD3, DAAM1
Dilute domain: AFDN, RADIL, MYO5C, MYO5A, MYO5B, RASIP1
Dipeptidylpeptidase IV, N-terminal domain: DPP10, DPP6, DPP8, DPP9, FAP, DPP4
Disulphide isomerase: PDIA4, PDIA3, TXNDC5, P4HB, PDIA6
Domain of unknown function DUF1899: CORO2A, CORO7, CORO6, CORO1A, CORO2B, CORO1B, CORO1C
Domain of unknown function DUF3456: CNPY1, CNPY2, CNPY3, CRELD1, CNPY4, MZB1
Domain of unknown function DUF3496: CCDC144CP, ANKRD26, ANKRD18A, ANKRD18B, CCDC144A
